PFOCR Pathway Figure Associations 2023
Organism: Homo sapiens
Source: Harmonizome

PMC2815088__F6: MTOR, OGT, POLI
  Hexosamine Signaling Pathway: O-GlcNAc cycling in feast or famine (Pathway Figure Optical Character Recognition, )
PMC2173906__F7: BMP2, DKK1, WNT3A
  Hypothetical scheme of the mechanism by which Dkk1 promotes osteolytic lesions in vivo (Pathway Figure Optical Character Recognition, )
PMC2861286__F1: TLR1, TLR2, VDR
  Proposed mechanism for vitamin D's action on the innate immune system (Pathway Figure Optical Character Recognition, )
PMC2693384__F2: APC, CAD, GIT2, PAK1, RAC1
  Regulation of Vascular Permeability by Sphingosine 1-Phosphate (Pathway Figure Optical Character Recognition, )
PMC2581785__F1: CAD, FADS1, LIPC, PC
  Genetics Meets Metabolomics: A Genome-Wide Association Study of Metabolite Profiles in Human Serum (Pathway Figure Optical Character Recognition, )
PMC2945208__F1: CDC25A, CDK2, CDK6
  KEEPING AN EYE ON RETINOBLASTOMA CONTROL OF HUMAN EMBRYONIC STEM CELLS (Pathway Figure Optical Character Recognition, )
PMC2744278__F3: BAD, GRB2, GSK3B, MDM2, MTOR, PTEN
  Phosphatidylinositol 3-kinase (PI3K) and mitogen-activated protein kinase (MAPK) signaling pathways (Pathway Figure Optical Character Recognition, )
PMC3198803__F7: COPA, GAL, PTS, TBP
  CcpA Ensures Optimal Metabolic Fitness of Streptococcus pneumoniae (Pathway Figure Optical Character Recognition, )
PMC317204__F8: IRS1, IRS2, IRS4
  Schematic diagram illustrating a model for the antagonistic roles of Dp110 and DPTEN in Drosophila growth control (Pathway Figure Optical Character Recognition, )
PMC2840217__F8: AR, PAM, PSCA
  Alteration in Ubiquitin-Proteasome System (UPS) in response to MG132 (A), methylmercury (MeHg, B), and cadmium (Cd, C) in MEF cells (Pathway Figure Optical Character Recognition, )
PMC3175712__F1: APC, GSK3A, GSK3B, TAF2
  (A-C) Schematics of Wnt signaling components in the absence of a Wnt signal (A), the presence of a Wnt signal (B), and the presence of a Wnt signal blocked by the displacement of Tcf7l2 by dnTcf7l2 (C) (Pathway Figure Optical Character Recognition, )
PMC2659402__F3: GRB2, JAK1, JAK2, OSMR, STAT3
  Interleukin-31 acts through three signaling pathways: Jak/STAT pathway, PI3K/AKT pathway and MAPK pathway (Pathway Figure Optical Character Recognition, )
PMC3150418__F9: CD44, CDH1, RELA, RELB
  NFKB signaling participates in both Receptor Activator of NFKB Ligand- (RANKL) and interleukin-4- (IL-4) induced macrophage fusion: Receptor cross-talk leads to alterations in NFKB pathways (Pathway Figure Optical Character Recognition, )
PMC3027158__F8: CP, NPM1, SPZ1
  Ingenuity network predicted for genes that were both hypomethylated and increased in expression in zebrafish HCC (shaded red) (Pathway Figure Optical Character Recognition, )
PMC2855089__F2: MYD88, TLR4, TNF, TRADD, TRAF6
  NFKB Signaling Pathway (Pathway Figure Optical Character Recognition, )
PMC2864762__F13: APOB, CD36, RXRA, TG
  CFTR Depletion Results in Changes in Fatty Acid Composition and Promotes Lipogenesis in Intestinal Caco 2/15 Cells (Pathway Figure Optical Character Recognition, )
PMC2358953__F2: RAD1, RAD17, RAD9A
  Network diagram showing the checkpoint response to uncapped telomeres (Pathway Figure Optical Character Recognition, )
PMC2884164__F9: ATE1, BAD, MOS, SRF
  ERK/MAPK signaling pathway that is involved with pituitary adenoma comparative-proteomic data (Pathway Figure Optical Character Recognition, )
PMC2397440__F8: COMP, MTOR, TSC2
  Possible role of AICAR and compound C on the AMPK pathway and on glycolysis in CT-2A and astrocytes under low glucose conditions (Pathway Figure Optical Character Recognition, )
PMC2744654__F5: ACR, DLD, HADH
  ProMeTra visualization of relative metabolite pools and transcript abundances during fermentation of the l-lysine producer C (Pathway Figure Optical Character Recognition, )
PMC1698524__F5: BAX, FADD, RAN, TNF, TRADD
  Model linking HSP70 induction to p33ING1b-induced apoptosis (Pathway Figure Optical Character Recognition, )
PMC2996483__F3: IL7R, MTOR, PTEN
  Oncogenic Notch1 Signalling (Pathway Figure Optical Character Recognition, )
PMC2818872__F8: CXCR4, SOCS2, SOCS3
  Ras signaling in early B cell development (Pathway Figure Optical Character Recognition, )
PMC3048376__F5: IGF1, IL10, IL6, MTOR, STAT3, TGFA
  Training Signaling Pathway Maps to Biochemical Data with Constrained Fuzzy Logic: Quantitative Analysis of Liver Cell Responses to Inflammatory Stimuli (Pathway Figure Optical Character Recognition, )
PMC2455793__F1: BAD, EGR1, FAS, PTEN
  Interaction between two known Egr1 target genes, PTEN and fibronectin achieves a delicate balance between attachment and apoptosis of detached cells (anoikis) (Pathway Figure Optical Character Recognition, )
PMC3060875__F3: CCL20, CCL7, FOS, JUN, SP1
  Acute Endotoxin-Induced Thymic Atrophy Is Characterized By Intrathymic Inflammatory and Wound Healing Responses (Pathway Figure Optical Character Recognition, )
PMC129737__F5: RAD1, TDP1, TOP1
  Model for repair of camptothecin-induced replicative damage (Pathway Figure Optical Character Recognition, )
PMC3021995__F3: CRY1, HNRNPD, PER2
  Post-transcriptional control of mammalian clock genes (Pathway Figure Optical Character Recognition, )
PMC2787666__F2: CASP9, CHEK1, FANCE, PMS1, PNKP, VEGFA
  The complex network of protein-protein interactions of Ape1 (Pathway Figure Optical Character Recognition, )
PMC2930805__F1: IRS1, IRS2, MTOR, PTEN, TSC1
  Metabolic signaling pathway of candidate pathway (Pathway Figure Optical Character Recognition, )
